GO0048845 venous blood vessel morphogenesis
Homo sapiens, miEAA, miRWalk GO mature

microRNAs (9):
- hsa-let-7b-5p
- hsa-miR-130b-3p
- hsa-miR-148b-3p
- hsa-miR-181a-5p
- hsa-miR-19b-3p
- hsa-miR-335-5p
- hsa-miR-877-5p
- hsa-miR-93-5p
- hsa-miR-98-5p
